Organism: Homo sapiens
Source: Harmonizome dataset DISEASES Text-mining Gene-Disease Association Evidence Scores
Set type: disease
Association: gene-disease associations from automated text-mining of biomedical literature
Measurement: association by text-mining

Genes (22):
- CCK (cholecystokinin)
- RNASE2CP (ribonuclease A family member 2C, pseudogene)
- SOBP (sine oculis binding protein homolog)
- STK10 (serine/threonine kinase 10)
- KYAT1 (kynurenine aminotransferase 1)
- HOPX (HOP homeobox)
- ALPG (alkaline phosphatase, germ cell)
- ALPP (alkaline phosphatase, placental)
- ALPL (alkaline phosphatase, biomineralization associated)
- EFS (embryonal Fyn-associated substrate)
- TES (testin LIM domain protein)
- MLN (motilin)
- GH1 (growth hormone 1)
- F10 (coagulation factor X)
- LCT (lactase)
- IRF6 (interferon regulatory factor 6)
- UGT1A6 (UDP glucuronosyltransferase family 1 member A6)
- MPIG6B (megakaryocyte and platelet inhibitory receptor G6b)
- IDH2 (isocitrate dehydrogenase (NADP(+)) 2)
- ALOX5 (arachidonate 5-lipoxygenase)
- IDH1 (isocitrate dehydrogenase (NADP(+)) 1)
- UGT1A1 (UDP glucuronosyltransferase family 1 member A1)

Set: biliary dyskinesia
A gallbladder disease characterized by altered tonus of the sphincter of Oddi, disturbance in the coordination of contraction of the biliary ducts, and/or reduction in the speed of emptying of the biliary tree. (Human Disease Ontology, DOID_4140)
